mammary gland development
Canis lupus familiaris, Gene Ontology annotations

The process whose specific outcome is the progression of the mammary gland over time, from its formation to the mature structure. The mammary gland is a large compound sebaceous gland that in female mammals is modified to secrete milk. Its development starts with the formation of the mammary line and ends as the mature gland cycles between nursing and weaning stages.

Identifier: GO:0030879
Parent terms: is a gland development
Child terms with annotated genes: lactation (6); mammary gland morphogenesis (3); mammary gland epithelium development (10); mammary gland lobule development (4)
Aspect: biological process
Evidence codes: IEA electronic annotation; ISS sequence or structural similarity

Genes annotated directly (4):
- LBH (LBH regulator of WNT signaling pathway): involved in, IEA
- PRL (prolactin): involved in, IEA
- ERBB4 (erb-b2 receptor tyrosine kinase 4): involved in, IEA
- ARHGAP35 (Rho GTPase activating protein 35): involved in, ISS; IEA

Further genes annotated to more specific terms (14):
ZNF703, TNFRSF11A, ID2, ELF3, EPHA2, FOXB1, WNT2, PERP, ZBTB7B, IRF6, CSN3, LATS1, OXTR, CSN2
